CL-68052
Homo sapiens, Probes & Drugs

Targets (4):
- AMPC: biochemical pActivity 5.3
- RORC (RAR related orphan receptor C): biochemical pActivity 5.15
- TIMM23 (translocase of inner mitochondrial membrane 23): biochemical pActivity 4.82
- NPC1 (NPC intracellular cholesterol transporter 1): biochemical pActivity 5.45
